TMEM67
Homo sapiens, miEAA, NPInter precursor

microRNAs (3):
- hsa-mir-196a-2
- hsa-mir-421
- hsa-mir-98
